internal female genital organ
Homo sapiens, Harmonizome dataset TISSUES Text-mining Tissue Protein Expression Evidence Scores

The various organs in the female that are concerned with reproduction, including the ovaries, uterine tubes, uterus, and vagina. (BRENDA Tissue and Enzyme Source Ontology, BTO_0003099)

Set type: tissue
Association: protein-tissue associations from automated text-mining of biomedical literature
Measurement: association by text-mining

Genes (1647):
ESR1, PGR, GNRH1, PGF, TP53, IGF1, HSD3B1, AMH, INS, FSHR, CSH2, CSH1, PRL, OXTR, ESR2, IGFBP1, PAEP, GDF9, CASP3, ALPP, ALPG, FN1, ALPL, CYP19A1, PCNA,
EGFR, DHFR, TNF, AKT1, INHA, BAX, PTGS2, LHCGR, PTEN, ERBB2, STAR, ALB, AR, TGFB1, FST, IL1B, GJA1, MMP2, BMP15, CDKN2A, CD79A, AFP, LEP, INSR, FLT1,
ADCY2, FOXL2, PLG, MMP9, SHBG, HLA-G, CDH1, VEGFA, HSD17B1P1, TF, KRT7, MLH1, KRT14, BRCA1, HRAS, POMC, IGF2, CD4, HOXA10, MSH2, SRY, JUN, IGFBP3, KNG1, NR5A1,
DNAH8, CD44, PAPPA, IL6, RB1, LGALS1, PARP1, ANXA5, SERPINH1, IGFBP2, CD34, FOS, KRT5, HSD17B6, FGF2, TIMP1, IFI30, RNASEH2A, ACP3, ERVW-1, CALM2, CALM1, CALM3, SOD2, ABCB1,
SCGB1A1, HSD11B2, GSTA1, NCAM1, CCND1, SLC2A1, HSPA4, GSTA2, GSTA3, GSTA4, CXCL8, NR3C1, ICAM1, NOS3, VWF, CCNB1, ZP3, APRT, GLB1, CASP8, ABCG2, KRT20, TIMP2, IVL, IL1A,
SRC, MSH6, F3, HPRT1, KRAS, F2, EDN1, CAT, TSPO, FASLG, ACTG1, TFRC, LNPEP, BCL2L1, AKR1C1, CDK1, PLAT, TOP1, PLA2G1B, MTOR, BRCA2, DECR1, ACTB, PLAU, CRH,
HIF1A, AREG, PRLR, PTCH1, TERT, BCL2, FTH1, FOLR1, DNTT, GAPDH, FGF1, AKR1C3, SCARB1, BIRC5, PTGS1, HNRNPC, MUC1, SULT2A1, CASP9, AMHR2, MMP1, NRAS, DMRT1, WT1, CDK2,
FTL, CSN1S1, OVGP1, GNRHR, PSG9, F8, MGAM, NOTCH1, HBA2, HPGD, HBA1, MGAT5, PTGFR, CDKN1A, PTGES, HSP90AA1, UNK, GH1, AHR, LDLR, HNRNPDL, TGFB2, SELE, PTGER4, KRT8,
MKI67, CBARP, ADGRL1, CTSD, CD3E, FOLR2, CD55, KITLG, KDR, IFNA1, TNFSF10, ZP4, ERCC2, ODC1, HSD17B1, ARSH, IGF2R, LEPR, VCAM1, GPX1, STAT3, CHRFAM7A, GHR, HBEGF, HLA-C,
CCR5, IGF1R, H3-3B, H3-3A, REN, EREG, PRKDC, PIK3CA, F2R, H3-7, TLR4, CYP1A1, SEBOX, SOX9, STS, ZP2, G6PD, SP1, TXN, GPX5, GPX4, PMS2, FURIN, HAS2, CCL2,
CTNNB1, IRS1, SERPINA6, LTF, S100G, TIMP3, CDK4, IGFBP5, KRT18, NR0B1, ASCL2, SERPINC1, SRSF1, CYP2B6, HSD11B1, EDNRA, PPARG, GJB2, AMACR, FLG, CALCA, MMP3, PLK1, CDC42, TSHR,
ADRB2, CD46, ACE, GCM1, CYP17A1, OR2AG1, NOBOX, MAPK3, KRT10, ATAD2, ITGA2, CSF2, ZP1, HLA-A, ADM, MMP7, XIAP, CFTR, PTHLH, SULT1E1, SERPINE1, CDX2, SLPI, ERCC1, IDO1,
CD68, MDM2, TAC1, ENO2, MCM7, SST, TFPI2, LYZ, SMAD2, GNRH2, AMFR, EZR, CREB1, PIWIL1, HLA-B, ERVFRD-1, RAC1, NANOG, IL2, HSD17B2, HDAC9, TYMP, TGFB3, HOXA11, DNMT3B,
NFKBIA, ARID1A, IGHV3-30, CTSB, RAC3, CYP11A1, FIGLA, TNFRSF1A, MIB1, NGF, KISS1R, OTP, TLR2, H2AX, CYP1B1, THY1, ANXA2, KRT4, FGFR2, LGALS13, FDX1, DNMT1, CD9, ITGB3, NPS,
THBD, NPY, CD36, CDKN1B, PROK1, CAV1, CCND2, KLK3, APOA1, ERV3-1, JAZF1, ANGPT1, GP5, MNX1, CDH5, CDH2, CALD1, GSTP1, C3, AURKB, WFDC2, SCARB2, BMP6, SERPINB1, GUSB,
ZHX2, SDC1, ANGPT2, FGF7, PTPN11, LGALS4, YY1, HMGA2, PTH, CTSL, MGMT, STAT1, PGRMC1, CRP, LAP3, GATA4, CALB2, VIP, MMP14, TNFAIP6, LGALS7, ELAVL3, SPP1, OPRM1, KCNQ1,
HSPD1, MYC, MMP10, TGFBR2, BMP4, NR5A2, SDC2, TUBA1A, F7, ERBB3, B4GALT6, BSG, H2AC18, H2AC19, EIF4E, RAD51, H2AC20, PRF1, POR, ERBB4, ATM, MET, M6PR, CDKN1C, JAK2,
HPR, GPER1, TRO, SOX2, PLEK, KRT13, KRT16, P4HB, ADAMTS1, MCAM, ABCC2, AKR1B1, PTGER2, CARD17P, KRT1, CD86, MMP26, MCM8, TAP1, PHLDA2, DICER1, GHRH, ABCC3, SRSF2, IL10,
LPA, FCGRT, SLC35A1, HSPA8, ABCC1, GYPC, VCL, NT5E, GET4, SMUG1, NUCLEOLIN, MUC5B, KRT15, SYP, KISS1, TBP, CALR, COMT, PTPA, DNASE1, HPSE, NFIC, COIL, VCAN, PLAC1,
ANG, UCN, INSL3, GHRL, PTPN3, NPPA, RPS6, GTF3C1, ARF6, HMGCR, CD59, ACKR1, CA9, MAPK14, IGFBP4, GSTM2, PPIG, F5, DCN, CXCL12, LIG3, PSG8, LGALS3, NKX2-1, CTSS,
TAT, H4C13, H4C16, CSF1R, FUT4, CNR1, NFIX, ADCYAP1, BTC, ITGB1, FOXP2, CHEK1, H4C3, H4C2, H4C1, H4C6, H4C5, H4C4, H4C12, H4C11, H4C9, H4C8, H4C15, H4C14, ENGASE,
PAX8, MBTPS1, EIF4G1, STK11, BUB1B, ITGA6, CSF1, B2M, THBS1, EEF2, XRCC1, MKKS, APOE, PTBP1, PLA2G4A, TJP1, WNT7A, RNASE1, SP6, COL18A1, LPL, CLDN4, LORICRIN, BECN1, DBT,
PDE3A, HDAC1, XPO1, KCNE1, AVP, SERPINB2, EGR1, HP, CANX, BDP1, NECTIN1, OCLN, PRIM1, RXFP1, HSF1, SFRP4, CXCL1, MGAT4C, GJC1, HNRNPA1, SHH, PTGDS, ANXA1, CHRM2, EIF2S1,
FGFR1, DAZL, PTAFR, EBAG9, AGT, SMO, MME, STRA8, AMBP, HRH1, PLOD2, XPA, MCM2, NFIA, KAT5, ACR, GLS2, ANK1, NFIB, PNOC, KLF9, APOB, H2BC9, CRHR1, H2BC5,
ECE1, TG, PXN, NMU, DPAGT1, MAPK8, ANPEP, DSP, MMUT, BGLAP, EIF2AK3, SELP, RASSF1, PABPC1, HLA-E, EDN3, ITGB4, SERPINB6, TNC, PTPN12, POU5F1, TRH, VDR, MAPK1, DNM2,
IRF1, H2BC26, H2BC18, NF1, MAP4, SPTB, IFNB1, TFPI, STC1, TRPC6, INSL4, FHIT, H2BC1, MSH3, HTRA1, DNMT3A, XRCC6, FGF4, NPR1, TLR3, BMPR2, CTSC, OXT, ISG15, HSP90B1,
GTF2B, CEACAM1, PRDX5, RBP1, AQP3, CHGA, GOT2, IL11, ISG20, RSPO1, CD209, GBA1, H2BC7, H2BC4, ERCC5, GRB2, RNASEL, GUCY2C, PDGFB, OLR1, SLC38A2, LOX, FOXO1, FBLL1, MIF,
PAPPA2, FH, HSPE1, ACHE, SELL, TOP3A, IL4, CP, COL7A1, BMPR1B, CRABP2, CDC25C, TRPV1, ACVR2A, HNF1B, EIF4EBP1, TFAP2A, KCNQ2, TRPC3, PLIN2, RPS6KB1, NPC1, PKM, PIDD1, KRT17,
PPARA, IFNG, ARF1, INHBA, ENPEP, SLC46A1, SUCLG2, LIG1, ITGA4, LPO, IL1RN, JAG1, KRT19, CHRM3, SUZ12, HNF4A, GH2, MMP11, GJA4, POU5F1B, STOX1, PRKN, PAGR1, ETS1, CSNK2B,
NUMA1, FGA, UBE3A, SMAD4, GSR, CTBS, GLI1, NME2, UNG, BMP2, MGAT1, SERPINA4, MUC16, OPRL1, EEA1, LIG4, ESX1, MAPT, ST6GAL1, IGFBP6, OSBP, AGTR1, ENO1, FSHB, PTPRD,
B3GAT1, CCN2, UBTF, PTGER3, DIRAS3, TGOLN2, PTGIR, CXCL10, ITGA5, CDC25B, PYGM, PROM1, CCN1, PYGL, LCK, ESRRA, CLDN3, NLRP5, MX1, EDN2, REL, RELA, GCG, PYGB, GRP,
ANXA4, CENPC, GSK3B, INHBB, BCKDHB, BUB1, SLC5A5, CD80, RPS14, PEG10, GP9, MTHFR, DPP4, VEGFC, S100P, DDX19B, FSTL3, TYMS, ESRRB, CSNK2A1, KCP, SLC1A5, SDF4, ADRB3, TACR3,
CENPE, PER1, LARS1, PDPN, MAP2, TLR1, GATA6, NID1, TROAP, ITGAV, SLCO2A1, FGF9, GJB3, KLK1, LIFR, NTS, MYLK, TNS1, CA2, VLDLR, GNAQ, ADIPOR1, MAOA, RARS1, HSD3B2,
FOXM1, FSCN1, ADGRL3, TGFBR1, PEX2, TNFRSF1B, BCL2L11, TP63, HPGDS, ADIPOR2, ERCC4, LATS1, IDH2, TPO, MVK, GPI, CCL3, RNH1, ETV4, MUC4, USF2, CTRL, CDK6, PTGIS, UBE2H,
PVR, ABO, LDHA, NME1-NME2, SGO1, SSTR1, HNF1A, PROS1, XPC, JUP, ITGAM, TYR, HMOX1, NPM1, CILK1, NUP153, PDE5A, P2RY2, CRHR2, HGF, SLCO1B1, GNA11, MCM3, ABCB11, ITGB8,
BDKRB2, ADAM12, MMP8, FGR, EPO, PIGF, GNA15, SLC7A5, PZP, RHCG, DES, S100A6, KCNMA1, XRCC3, SMARCA4, ELANE, CCNE1, CDK9, ADA, NCOA1, BCHE, SKP2, SLC35A2, FUT2, DDB1,
TTR, TAGLN, NGFR, TACR1, COL17A1, CD69, EDNRB, ATP7A, BIRC2, MLANA, SEPTIN3, CBR1, ABCA1, AKT2, LEFTY2, TAF8, SPARC, PEG3, MIR21, CEBPB, CDC20, H2AC8, H2AC4, LAMP1, KCNA5,
CXCR4, MACROH2A1, GGT1, PTPRC, BMI1, ITGA2B, SRF, CLDN1, ITGB6, TRPV6, CADM1, HK1, CEACAM6, FUT7, SELPLG, RNPS1, ITGA3, OR4F29, DDIT3, WNT5A, RXRA, NES, PSMC6, PCLAF, SMAD3,
AIFM1, FKBP4, COPE, TSC2, RHD, EPS15, SLCO2B1, GREM1, CHPF, BNC1, FLNA, FANCD2, ACVR1B, CGB3, NR3C2, CGB8, WEE1, ACE2, SLCO1B3, KLRD1, IRF2, MGP, NR2F2, CENPV, FBLN5,
H2AB1, H2AB2, EPCAM, H2AZ2, DIABLO, IFNA2, PHB1, HDAC2, L1CAM, PROKR1, DKK1, EMD, PHGDH, PEX14, ITGB2, EEF1A1, SRD5A1, MARS1, EIF4B, LAMB2, LPAR2, POLI, TRIM37, FOXP3, IHH,
HAND1, CCL5, CYP51A1, LIF, MAP3K20, PDGFRB, H2AC14, H2AC7, H2AC12, TH, SSTR2, ID1, H2AJ, UBE2K, TNFRSF14, EPOR, APAF1, COASY, MACROH2A2, ITGB7, C1QBP, PGK1, PAX2, ELAVL1, CDK7,
PTGES2, SNRPN, EPM2A, HBB, GSTM1, H2AC17, USF1, CCND3, PER2, H2AC11, CTSA, TPM1, GAL, LIPE, CRHBP, CYP1A2, ARHGEF1, LMNA, DLL1, SNRNP70, CENPB, PSG5, CYP27B1, ESAM, ADAM17,
PHB2, AQP8, SLC29A1, OR10T2, AGO2, GJA5, MUC2, KCNQ3, HOXA13, ELP1, CLDN7, FOXO3, PGRMC2, RACK1, MMP13, FBLN1, PCSK6, KDM6A, JAG2, IL15, PTGES3, GPC3, VPS11, DACH1, GADD45A,
SDC4, RHO, FUT5, HEXB, CALB1, DLK1, CD82, CBL, AHRR, TGM1, MCF2, TCF3, MMP25, BGN, HMGB2, XBP1, FADD, GFAP, PPP2R1A, CSN2, ARRB1, MSLN, EIF5A, PDYN, HSD17B3,
PAK1, CYP26B1, PRRC2A, NPPC, KCNQ4, REEP5, PTN, PPIA, KNL1, FUT6, TACR2, CDSN, BMP7, IARS1, CNTN5, EEF1A1P6, RFC2, GZMB, IL1R1, MED12, PKLR, SOCS3, HMGB3, ADK, MCM4,
PMS1, CD40, ALPI, CUL1, TIE1, SPINT1, CCNT1, RALA, MIXL1, JUND, TCHH, CGB5, FCGR1A, ZEB1, MPO, SLC29A2, RPA1, FUT8, AQP5, RLN2, XRCC5, CASP7, SLC2A3, TFAM, CD19,
XRCC4, ALLC, ATIC, RASA1, ANXA6, LMAN1, CBS, CYP26A1, PIK3CG, IL1R2, YWHAE, BIRC3, GPR3, MPIG6B, CDC25A, GATA3, EIF3A, KIF23, THRA, FLT4, TRIM21, GOT1, MDK, CALCRL, TCN2,
NCOA2, RUNX1, SPAM1, DDB2, TIMP4, AQP1, MOGS, CXADR, APP, AURKA, UGT1A9, SMPD1, VIPR1, PRNP, PTDSS1, DNAJB1, PKN1, GHSR, SEM1, ZAR1, BDNF, CDC6, GALT, UBE2S, ABCC4,
PRKAR2B, MSN, ZNF77, DRD3, DROSHA, SKP1, KLK10, NAMPT, SERPINF2, WDR20, SLC22A3, ANXA3, FGF10, BYSL, NCOR1, CASP2, OPCML, PSG1, TBXA2R, ATP2B1, SERBP1, MAP2K1, CNN1, KLK6, EZH2,
KLF10, CNTLN, FUT9, CD163, SLC22A11, PLAGL1, RBSN, FOLH1, FRY, KLKB1, TCF4, GSN, APOH, CGB7, HARS1, JAK1, FSCN3, IRF6, GART, GDF15, MIR210, GPX3, CR1, RXFP2, GOLGA4,
CYP21A2, NTSR1, OGT, DSG3, DAP, HOXA9, ERCC3, STX2, IRS2, NTM, WNT2, NUTM2A, FAAH, HS3ST1, FLCN, AMD1, PIP, COL4A2, CD63, UGT1A1, COL4A1, RET, HEXA, ABCB4, PML,
FGL2, SCP2, LY96, FSCN2, IL2RA, FOSL1, CYP3A4, RPP38, ESRRG, SPRY1, CXCR2, TARS2, MECOM, CREBBP, RPSA, MDH2, STAT2, SPTA1, MRPS7, SPTLC2, TACSTD2, GNAS, SLC6A4, PI3, NOTCH2NLA,
MB, NECTIN2, CD24, TICAM2, RBP2, PDE4A, CCL20, GJB1, NOTCH2, PPP1R12A, TLR9, MBP, PDGFRA, CENPF, PPARD, MCRIP2, TYRO3, SLC38A4, EOMES, PARG, GATA2, SLC38A1, SLCO4A1, SIRT1, DPH1,
HTR1A, SLC25A17, FOXJ1, SREBF2, SERPINE2, TLR7, CYTL1, PEX1, GLUL, FUT3, TLR5, GHRHR, KRT3, FASN, NANOS3, NCOA6, THEMIS2, UPF1, COG1, SSTR5, NDC80, NTF4, UGT1A4, SLC3A2, PARK7,
AHSG, KCNE2, LDHC, GRB10, DPM2, CD38, CDA, GOLPH3, PLK2, CHAT, MX2, NQO1, GCNT1, ADRB1, WDFY2, C5AR1, CYP2E1, ACVR1, HGFAC, MMP19, S100A8, CCK, ICAM3, CERT1, ADRA1B,
LYVE1, MDH1, SH3BP5, PLD2, TSKU, SOHLH2, RHCE, NCOA3, LRP2, NR4A1, WWOX, ST8SIA2, SLC13A4, MFGE8, NOG, HEXD, SYCP3, BST2, LTB4R, DCTN1, TAF2, ATF6, IRF9, DSC3, CXCR1,
GNLY, CLGN, S100A9, SRPX2, KAT2B, POGLUT1, CMA1, SERPINB3, KLF4, ARF3, F9, ZFYVE9, KCNC1, DNMT3L, DRD2, KIF11, CD99, CCR1, PTPN1, CAD, ALOX5, CAPN6, EPHX1, SLC6A2, AGTR2,
ASNS, MPG, UGT1A8, MRE11, NCR1, ANKK1, MCM5, OR10K1, DPM1, DMBT1, DSG2, DCK, NONO, HLA-DMA, TGM2, EPHA2, KIT, RBMS1, CPM, SFN, ATP11A, MYB, NOTCH4, PSEN1, PRDX3,
NOL3, LAMA2, UPK3A, CTCF, HBD, CCR3, IKBKB, HRH2, E2F4, DEFB4A, MMP16, SLC22A9, CD58, PTDSS2, SALL4, LBR, FMR1, UGCG, CCL4, UGT1A5, CCR2, RAC2, B4GALNT1, CCNB2, AKR1C4,
SLC7A1, RECQL, EWSR1, OGG1, GMNN, HYAL2, SULF1, FBXW7, HAS3, ADAM2, CASP10, PDE4D, CDT1, AIRE, NFKBIB, RETN, PROK2, HNRNPD, CYP2A6, RUBCNL, DSC2, HPX, SFTPB, DAB2, RAB1B,
LCAT, THPO, IL3, RGS2, ZW10, NPTXR, CDH13, PLA2G6, KLRC1, ATR, NDUFAB1, MAOB, DNASE1L3, PTTG1, AVPR1A, RYR1, CCNA1, PCDH12, ILK, ERN1, ADRA2A, RHOB, SERPINA1, ENPP2, S100A11,
SFPQ, AOC3, GLA, TERF1, ACD, MIR17, UGT1A7, ARF5, BMPR1A, MYD88, VIM, PCNT, STX1A, GP6, PRDX1, MICA, PLCG1, IDUA, GJA8, AP2M1, LRP5, IFNGR1, PDGFD, PTK2, DDX47,
UGT1A10, TAF1L, PSG3, DIO3, POLRMT, HBG2, MUC6, SLC10A1, CYP11B1, ARNT, AP1M2, ARRB2, CRK, PRSS8, GJB5, DLX4, PLIN1, TPI1, MGAT2, KCNJ2, CRYAB, SULT2B1, CSTA, CHRM5, OR10K2,
SOHLH1, CD151, CDIPT, ZFPM2, TSPY3, TSPY10, CSHL1, POLE, KCNH2, AKAP13, DHRS9, VAMP3, CA3, CD40LG, CTNNA3, MRC1, STAT5A, CCNA2, UBA52, LMNB1, AZU1, PUF60, MSMB, PTGER1, CKB,
ARSA, RDX, GCNT4, FPR1, NBPF10, RARB, SCTR, KCNE4, ST3GAL4, RAB8A, CASP6, DSG1, GAST, CST4, HSPA5, APPL1, KLRK1, SAT1, DYNC1I2, FOSB, ENDOU, HMGA1, SLC2A12, PALS2, NHERF1,
NLE1, SLC6A7, ST3GAL1, ROCK1, MAN1B1, CCNG1, SUMO2, AARS1, RFC4, SLC7A2, ETV5, CLEC10A, STAB2, H1-8, RGS4, MYBL2, RPA2, LUM, BBOX1, NEK2, CLU, LPAR3
